# CCUGUGC

Organism: Homo sapiens
Source: miEAA, miRBase Seed family mature

microRNAs (1):
hsa-miR-1914-5p
